Organism: Macaca mulatta
Source: Gene Ontology annotations
Aspect: biological process
Evidence codes: IEA electronic annotation

Genes annotated directly (3):
- TFEB (transcription factor EB): involved in, IEA
- LAPTM4B (lysosomal protein transmembrane 4 beta): involved in, IEA
- MTOR (mechanistic target of rapamycin kinase): involved in, IEA

Further genes annotated to more specific terms (6):
- FLCN (folliculin)
- GABARAP (GABA type A receptor-associated protein)
- GRN (granulin precursor)
- MCOLN1 (mucolipin TRP cation channel 1)
- PPP3CB (protein phosphatase 3 catalytic subunit beta)
- STING1 (stimulator of interferon response cGAMP interactor 1)

GO term: regulation of lysosome organization
Any process that modulates the frequency, rate or extent of lysosome organization.
Identifier: GO:1905671
Synonyms: regulation of lysosome organisation
Parent terms: is a regulation of vacuole organization
Regulates: regulates lysosome organization
Child terms with annotated genes: negative regulation of lysosome organization (2); positive regulation of lysosome organization (5)
